corpus striatum (part 3 of 6)
Mus musculus, Alliance of Genome Resources curated wild-type expression

Identifier: EMAPA:17549
Parent terms: part of telencephalon
Child terms with annotated genes: dorsal striatum (275); ventral striatum (97)
Aspect: anatomical structure

Genes expressed here, continued:
- Pura: (TS22, RNA in situ) PMID:14681479
- Itch: (TS28, knock-in reporter) PMID:24194600
- Phip: (TS21, RNA in situ) PMID:15618518
- Tmed3 (transmembrane p24 trafficking protein 3): (TS28, knock-in reporter) PMID:24194600
- Pls3: (TS28, RNA in situ) PMID:21862448
- Polr1b: (TS22, RNA in situ) PMID:14681479; (TS27, RNA in situ) PMID:16033648; 1 more
- Efna3: (TS22, RNA in situ) PMID:14681479
- Pde9a: (TS22, RNA in situ) PMID:14681479
- Gusb: (TS22, RNA in situ) PMID:14681479
- Opn1sw: (TS28, RT-PCR)
- Drd5: (TS28, RT-PCR)
- Nr2f1 (nuclear receptor subfamily 2, group F, member 1): (TS27, RNA in situ) PMID:15618518; (TS28, knock-in reporter) PMID:24194600; 1 more
- Slc1a5: (TS22, RNA in situ) PMID:14681479
- Impa1: (TS22, RNA in situ) PMID:14681479
- Ppfia4: (TS28, western) PMID:21618221; (TS28, immunohistochemistry) PMID:21618221
- Gpnmb: (TS28, knock-in reporter) PMID:24194600
- Galk2: (TS22, RNA in situ) PMID:14681479
- Oprk1 (opioid receptor, kappa 1): (TS28, RT-PCR)
- Mettl16: (TS28, knock-in reporter) PMID:24194600
- Sigmar1: (TS28, knock-in reporter) PMID:24194600
- Sars2 (seryl-aminoacyl-tRNA synthetase 2): (TS22, RNA in situ) PMID:14681479
- Papola: (TS22, RNA in situ) PMID:14681479
- Vcl: (TS28, RT-PCR)
- Pcbp4: (TS21, RNA in situ) PMID:16033648
- Gins1: (TS22, RNA in situ) PMID:14681479
- Utrn: (TS28, RT-PCR)
- Kcnj11: (TS28, knock-in reporter) PMID:24194600
- Pgam2: (TS22, RNA in situ) PMID:14681479
- Sox9: (TS28, RT-PCR); (TS21, RNA in situ) PMID:15618518; 2 more
- Marcksl1: (TS22, RNA in situ) PMID:14681479
- Fth1: (TS22, RNA in situ) PMID:14681479
- Srprb: (TS28, knock-in reporter) PMID:24194600
- Heg1: (TS28, knock-in reporter) PMID:24194600
- Faf1 (Fas-associated factor 1): (TS28, RT-PCR)
- Ndufa6: (TS22, RNA in situ) PMID:14681479
- Tjp1: (TS28, RT-PCR)
- Dnajb12: (TS28, knock-in reporter) PMID:24194600
- Zfp60: (TS27, RNA in situ) PMID:15618518; (TS28, knock-in reporter) PMID:24194600; 1 more
- Acot3: (TS22, RNA in situ) PMID:14681479
- Alas2: (TS28, RT-PCR)
- Ephb6 (Eph receptor B6): (TS22, RNA in situ) PMID:14681479
- Snrpa: (TS21, RNA in situ) PMID:16033648
- Sox2: (TS24, immunohistochemistry) PMID:25044744; (TS28, RT-PCR); 3 more
- Itpa: (TS22, RNA in situ) PMID:14681479
- Ide: (TS22, RNA in situ) PMID:14681479
- Epha5: (TS27, knock-in reporter) PMID:19326470; (TS25, knock-in reporter) PMID:19326470
- Lrrc14: (TS22, RNA in situ) PMID:19720120
- Rnpep: (TS21, RNA in situ) PMID:16033648
- Pdgfrb: (TS28, knock-in reporter) PMID:24194600
- Prkcb: (TS26, western) PMID:33917019; (TS28, western) PMID:33917019; 3 more
- Myorg: (TS28, knock-in reporter) PMID:24194600
- Clpb: (TS28, western) PMID:41424860
- Actc1: (TS22, RNA in situ) PMID:14681479
- Tead1: (TS21, RNA in situ) PMID:15618518; (TS28, immunohistochemistry) PMID:39557142
- Egf: (TS28, RT-PCR)
- Snhg8: (TS22, RNA in situ) PMID:14681479
- Etv6: (TS22, RNA in situ) PMID:14681479
- Sema5a: (TS22, RNA in situ) PMID:9464278; (TS22, RNA in situ) PMID:14681479
- Atm: (TS21, RNA in situ) PMID:9697112; (TS28, RNA in situ) PMID:9697112; 1 more
- Hspb7: (TS22, RNA in situ) PMID:14681479
- Glrp1: (TS28, RT-PCR)
- Khdrbs3: (TS21, RNA in situ) PMID:16033648
- Prdx6: (TS22, RNA in situ) PMID:14681479
- Nek6: (TS22, RNA in situ) PMID:14681479
- Csk: (TS28, knock-in reporter) PMID:24194600
- Ankhd1: (TS21, RNA in situ) PMID:16033648
- Gabrb3: (TS28, western) PMID:20519520
- Hmgn1: (TS22, RNA in situ) PMID:14681479
- Hadha (hydroxyacyl-CoA dehydrogenase trifunctional multienzyme complex subunit alpha): (TS22, RNA in situ) PMID:14681479
- Alg2 (ALG2 alpha-1,3/1,6-mannosyltransferase): (TS28, knock-in reporter) PMID:24194600
- Rtn3: (TS27, RNA in situ) PMID:15618518; (TS21, RNA in situ) PMID:15618518
- Pcyt1b: (TS28, RT-PCR) PMID:12842190; (TS22, RNA in situ) PMID:14681479; 1 more
- Gsk3b: (TS28, western) PMID:12065620; (TS23, RNA in situ) PMID:21267068
- Stat1 (signal transducer and activator of transcription 1): (TS28, RT-PCR)
- Plcd3 (phospholipase C, delta 3): (TS22, RNA in situ) PMID:14681479
- Mif4gd: (TS28, knock-in reporter) PMID:24194600
- Mapk6: (TS22, RNA in situ) PMID:14681479
- Inmt: (TS22, RNA in situ) PMID:14681479
- Slc30a1: (TS22, RNA in situ) PMID:14681479
- Efna2: (TS22, RNA in situ) PMID:14681479
- Ackr3: (TS23, RNA in situ) PMID:19030180; (TS27, RNA in situ) PMID:20681075; 1 more
- Snx12: (TS28, western) PMID:22109349
- Ramp1: (TS28, knock-in reporter) PMID:24194600
- Ei24: (TS28, RT-PCR)
- Crip2: (TS21, RNA in situ) PMID:15618518
- Aqp4: (TS28, RT-PCR)
- Pik3r1: (TS22, RNA in situ) PMID:14681479
- Atp5f1a: (TS22, RNA in situ) PMID:14681479; (TS28, western) PMID:31704785
- Parg (poly (ADP-ribose) glycohydrolase): (TS28, knock-in reporter) PMID:24194600
- Slc6a2: (TS28, RT-PCR) PMID:17408864
- Wnk1: (TS22, RNA in situ) PMID:14681479
- Zfp420: (TS28, knock-in reporter) PMID:24194600
- Pkm: (TS28, western) PMID:25261685; (TS22, RNA in situ) PMID:14681479
- Vim: (TS21, immunohistochemistry) PMID:18231966; (TS22, RNA in situ) PMID:14681479
- Mef2c: (TS28, northern) PMID:9013788; (TS22, RNA in situ) PMID:14681479
- Kif5a: (TS22, RNA in situ) PMID:14681479
- Sema6d (sema domain, transmembrane domain (TM), and cytoplasmic domain, (semaphorin) 6D): (TS21, RNA in situ) PMID:12110693
- Rabac1: (TS28, knock-in reporter) PMID:24194600
- Irgm1: (TS28, RT-PCR)
- Nr2f2: (TS21, RNA in situ) PMID:15618518; (TS22, RNA in situ) PMID:14681479; 1 more
- Ankib1: (TS28, knock-in reporter) PMID:24194600
- Rpsa: (TS28, RT-PCR)
- Ddx39a: (TS21, RNA in situ) PMID:16033648; (TS28, knock-in reporter) PMID:24194600
- Gnai2: (TS22, RNA in situ) PMID:14681479
- Runx2: (TS28, RT-PCR) PMID:19121369
- Ak4: (TS22, RNA in situ) PMID:14681479
- Mrps18c: (TS28, knock-in reporter) PMID:24194600
- Pisd: (TS22, RNA in situ) PMID:14681479
- Hmga1: (TS28, knock-in reporter) PMID:24194600
- Nol8: (TS27, RNA in situ) PMID:16033648; (TS21, RNA in situ) PMID:16033648
- Ndufv1: (TS28, knock-in reporter) PMID:24194600
- Slc27a3: (TS22, RNA in situ) PMID:14681479
- Mns1: (TS28, RT-PCR)
- Slc50a1: (TS28, knock-in reporter) PMID:24194600
- Bcl2l1: (TS28, RT-PCR)
- Erbb4: (TS26, RNA in situ) PMID:9342050; (TS23, RNA in situ) PMID:9342050; 9 more
- Tenm4: (TS27, RNA in situ) PMID:16919471; (TS27, RNA in situ) PMID:28558017; 3 more
- Esyt3: (TS28, knock-in reporter) PMID:24194600
- Mrpl58: (TS28, knock-in reporter) PMID:24194600
- Abca2 (ATP-binding cassette, sub-family A member 2): (TS28, RT-PCR) PMID:22860215; (TS26, RT-PCR) PMID:22860215
- Pspc1: (TS21, RNA in situ) PMID:16033648
- Ccnt2: (TS28, knock-in reporter) PMID:24194600
- Adad1: (TS27, RNA in situ) PMID:16033648
- Cpeb1: (TS21, RNA in situ) PMID:16033648
- Foxk1: (TS27, RNA in situ) PMID:15618518
- Sprr1b: (TS28, knock-in reporter) PMID:24194600
- Dcps (decapping enzyme, scavenger): (TS28, knock-in reporter) PMID:24194600
- Zfp326: (TS21, RNA in situ) PMID:15618518
- Kras (Kras proto-oncogene, GTPase): (TS28, RT-PCR)
- Thsd7a: (TS28, knock-in reporter) PMID:24194600
- Elavl4: (TS27, RNA in situ) PMID:16033648; (TS21, RNA in situ) PMID:16033648; 1 more
- Grin2c (glutamate receptor, ionotropic, NMDA2C (epsilon 3)): (TS28, RT-PCR)
- Tmem161b: (TS28, knock-in reporter) PMID:24194600
- Chd8: (TS28, RT-PCR) PMID:27602517; (TS27, RNA in situ) PMID:30574290; 2 more
- Sox8: (TS23, RNA in situ) PMID:21267068; (TS24, knock-in reporter) PMID:11564878; 3 more
- Stx12: (TS24, immunohistochemistry) PMID:12172780
- Efcab14: (TS28, knock-in reporter) PMID:24194600
- Elmo2: (TS25, RNA in situ) PMID:31521773; (TS28, RNA in situ) PMID:31521773
- Myh11: (TS28, RT-PCR)
- Arhgdia: (TS27, RNA in situ) PMID:16054116
- Homer1: (TS22, RNA in situ) PMID:14681479; (TS22, RNA in situ) PMID:32070057; 1 more
- Idh2: (TS22, RNA in situ) PMID:14681479; (TS28, knock-in reporter) PMID:24194600; 1 more
- Cbx2: (TS28, knock-in reporter) PMID:24194600
- Boll: (TS21, RNA in situ) PMID:16033648; (TS27, RNA in situ) PMID:16033648
- Rbm14: (TS27, RNA in situ) PMID:16033648; (TS21, RNA in situ) PMID:16033648
- Adcy4: (TS28, RT-PCR); (TS22, RNA in situ) PMID:14681479
- Sfn: (TS22, RNA in situ) PMID:14681479
- Syn3: (TS28, knock-in reporter) PMID:24194600
- Mdm2: (TS28, RT-PCR)
- Rbm45: (TS21, RNA in situ) PMID:16033648
- Hbp1: (TS23, RNA in situ) PMID:21267068
- Xylt2 (xylosyltransferase II): (TS22, RNA in situ) PMID:14681479
- Eif4a1 (eukaryotic translation initiation factor 4A1): (TS27, RNA in situ) PMID:16033648; (TS21, RNA in situ) PMID:16033648
- Dkk3: (TS23, RNA in situ) PMID:21267068; (TS22, RNA in situ) PMID:14681479
- Rbms2: (TS21, RNA in situ) PMID:16033648
- Dnd1: (TS21, RNA in situ) PMID:16033648
- Pea15a: (TS28, western) PMID:7861130
- Mapk8: (TS27, western) PMID:27480591
- Plcg1 (phospholipase C, gamma 1): (TS23, RNA in situ) PMID:21267068; (TS28, RT-PCR)
- Dars2: (TS22, RNA in situ) PMID:14681479
- Matn4: (TS28, immunohistochemistry) PMID:11279097
- Nono: (TS21, RNA in situ) PMID:16033648
- Srsf2: (TS21, RNA in situ) PMID:16033648; (TS27, RNA in situ) PMID:16033648
- Tecr: (TS22, RNA in situ) PMID:14681479
- Slit2: (TS22, RNA in situ) PMID:14681479; (TS21, RNA in situ) PMID:32561725
- Aptx: (TS28, knock-in reporter) PMID:24194600
- Ntan1: (TS22, RNA in situ) PMID:14681479; (TS28, RT-PCR)
- Hes6: (TS22, RNA in situ) PMID:14681479; (TS21, RNA in situ) PMID:15618518
- Sipa1l1: (TS28, knock-in reporter) PMID:24194600
- Zbtb7a: (TS21, RNA in situ) PMID:15618518
- Nfkb1: (TS22, RNA in situ) PMID:14681479
- Rasgrf1: (TS22, RNA in situ) PMID:14681479; (TS22, RNA in situ) PMID:17953485
- Bcl11b: (TS22, RNA in situ) PMID:15465497; (TS21, RNA in situ) PMID:15618518; 5 more
- Hk1: (TS22, RNA in situ) PMID:14681479
- Tlcd5: (TS28, knock-in reporter) PMID:24194600
- Entpd6: (TS22, RNA in situ) PMID:14681479
- Fzd3: (TS28, RNA in situ) PMID:16487141; (TS25, RNA in situ) PMID:16487141; 2 more
- Lgr6: (TS28, RNA in situ) PMID:37651925; (TS26, RNA in situ) PMID:37651925
- Hspb1: (TS28, RT-PCR)
- Ptger1: (TS28, RT-PCR)
- Mupc: (TS22, RNA in situ) PMID:14681479
- Cpt2: (TS22, RNA in situ) PMID:14681479
- Tnrc6a: (TS21, RNA in situ) PMID:16033648; (TS27, RNA in situ) PMID:16033648; 1 more
- Hmgb3: (TS27, RNA in situ) PMID:15618518; (TS21, RNA in situ) PMID:15618518
- Lyn: (TS28, RT-PCR)
- Alg14: (TS28, knock-in reporter) PMID:24194600
- Gpr50: (TS26, RT-PCR) PMID:22860215; (TS28, RT-PCR) PMID:22860215
- Otp: (TS21, RNA in situ) PMID:15618518; (TS27, RNA in situ) PMID:15618518; 1 more
- Prpf3: (TS21, RNA in situ) PMID:16033648; (TS27, RNA in situ) PMID:16033648
- Aldh7a1: (TS22, RNA in situ) PMID:14681479
- Atxn1: (TS21, RNA in situ) PMID:15618518; (TS28, RNA in situ) PMID:8789437
- Atp6v1a: (TS22, RNA in situ) PMID:14681479
- Ppfia3: (TS28, immunohistochemistry) PMID:21618221; (TS28, western) PMID:21618221
- Cxxc1: (TS27, RNA in situ) PMID:15618518; (TS21, RNA in situ) PMID:15618518
- Got2: (TS22, RNA in situ) PMID:14681479
- Epb41l4b: (TS28, knock-in reporter) PMID:24194600
- Pdyn: (TS25, RNA in situ) PMID:10998124; (TS28, RT-PCR) PMID:16865686; 3 more
- Zbtb16: (TS22, RNA in situ) PMID:14681479
- Tlr5: (TS27, RNA in situ) PMID:16033648; (TS21, RNA in situ) PMID:16033648
- Trim3: (TS27, RNA in situ) PMID:15618518; (TS28, knock-in reporter) PMID:24194600
- Pcdhg: (TS22, RNA in situ) PMID:14681479
- Rps4x: (TS28, RT-PCR)
- Srek1ip1: (TS21, RNA in situ) PMID:16033648; (TS27, RNA in situ) PMID:16033648
- Snap47: (TS28, RNA in situ) PMID:16621800; (TS28, western) PMID:16621800; 1 more
- Aldoc: (TS22, RNA in situ) PMID:14681479
- Atp5mc3: (TS22, RNA in situ) PMID:14681479
- Cdkn2aip: (TS21, RNA in situ) PMID:16033648
- Chic2: (TS28, knock-in reporter) PMID:24194600
- Calm3: (TS22, RNA in situ) PMID:14681479
- Dhx30: (TS28, knock-in reporter) PMID:24194600; (TS27, RNA in situ) PMID:16033648; 1 more
- Wac: (TS28, western) PMID:37402055
- Satb1: (TS28, knock-in reporter) PMID:24194600; (TS22, RNA in situ) PMID:14681479
- Arfgef2: (TS25, RNA in situ) PMID:16320251
- Prkar2a: (TS28, RT-PCR)
- Cdk2: (TS22, RNA in situ) PMID:14681479
- Abcd3: (TS22, RNA in situ) PMID:14681479
- Ctnnb1: (TS28, RT-PCR); (TS22, RNA in situ) PMID:14681479; 1 more
- Map4k4: (TS20, RNA in situ) PMID:11967148
- Lratd2: (TS27, RNA in situ) PMID:14651920; (TS25, RNA in situ) PMID:14651920; 1 more
- Vegfa (vascular endothelial growth factor A): (TS28, RT-PCR); (TS22, immunohistochemistry) PMID:26646502
- Jam2: (TS28, knock-in reporter) PMID:24194600; (TS22, RNA in situ) PMID:14681479
- Bbox1: (TS28, knock-in reporter) PMID:24194600
- Gpatch1: (TS21, RNA in situ) PMID:16033648; (TS27, RNA in situ) PMID:16033648
- Foxd2: (TS21, RNA in situ) PMID:15618518
- Cops5: (TS27, RNA in situ) PMID:15618518; (TS21, RNA in situ) PMID:16033648
- Tph2: (TS28, RT-PCR) PMID:19181488
- U2af1 (U2 small nuclear ribonucleoprotein auxiliary factor (U2AF) 1): (TS27, RNA in situ) PMID:16033648; (TS21, RNA in situ) PMID:16033648
- Hadh: (TS28, RT-PCR)
- Tut1: (TS27, RNA in situ) PMID:16033648; (TS21, RNA in situ) PMID:16033648
- Tmem176b: (TS22, RNA in situ) PMID:14681479
- Irx1: (TS21, RNA in situ) PMID:15618518
- Hnrnpm: (TS27, RNA in situ) PMID:16033648
- Trim67: (TS28, western) PMID:29911180
- Ddah1: (TS22, RNA in situ) PMID:14681479
- Ptgis: (TS22, RNA in situ) PMID:14681479
- Rnf187: (TS27, RNA in situ) PMID:15618518
- Ube2g2: (TS22, RNA in situ) PMID:14681479
- Fzd6 (frizzled class receptor 6): (TS22, RNA in situ) PMID:14681479; (TS23, RNA in situ) PMID:21267068
- 1700088E04Rik: (TS28, knock-in reporter) PMID:24194600
- Tacc1: (TS22, immunohistochemistry) PMID:16496324
- Ldha: (TS22, RNA in situ) PMID:14681479
- Elof1: (TS28, knock-in reporter) PMID:24194600
- Elovl6: (TS22, RNA in situ) PMID:14681479
- Cacnb3: (TS28, RT-PCR)
- Mageh1: (TS22, RNA in situ) PMID:14681479
- Cttn: (TS28, knock-in reporter) PMID:24194600
- Chpt1: (TS28, knock-in reporter) PMID:24194600
- Asrgl1: (TS22, RNA in situ) PMID:14681479; (TS23, RNA in situ) PMID:21267068
- Rdm1 (RAD52 motif 1): (TS21, RNA in situ) PMID:16033648
- Il6st: (TS28, knock-in reporter) PMID:24194600
- Lhx9: (TS22, RNA in situ) PMID:14681479; (TS22, RNA in situ) PMID:17953485; 1 more
- Olig3 (oligodendrocyte transcription factor 3): (TS21, RNA in situ) PMID:15618518
- Adam11: (TS28, knock-in reporter) PMID:24194600; (TS20, RNA in situ) PMID:12088751
- Kifc1: (TS22, RNA in situ) PMID:14681479
- Nxf7: (TS21, RNA in situ) PMID:16033648; (TS27, RNA in situ) PMID:16033648
- Kif15: (TS22, RNA in situ) PMID:14681479
- Prkci: (TS22, RNA in situ) PMID:16931174; (TS20, RNA in situ) PMID:16931174; 1 more
- Prrt2: (TS28, RT-PCR) PMID:32891704; (TS27, RT-PCR) PMID:32891704; 1 more
- Gmds: (TS22, RNA in situ) PMID:14681479
- Ska2: (TS28, knock-in reporter) PMID:24194600
- Cad: (TS22, RNA in situ) PMID:14681479
- Ppcdc: (TS22, RNA in situ) PMID:14681479
- Whamm: (TS28, knock-in reporter) PMID:24194600
- Papss1: (TS22, RNA in situ) PMID:14681479
- Nme7: (TS22, RNA in situ) PMID:14681479
- Cdc40: (TS21, RNA in situ) PMID:16033648; (TS27, RNA in situ) PMID:16033648
- Gabrb2 (gamma-aminobutyric acid type A receptor subunit beta 2): (TS28, western) PMID:20519520; (TS22, RNA in situ) PMID:14681479; 1 more
- Clca3b: (TS28, RT-PCR) PMID:19210762
- Arhgef2: (TS22, RNA in situ) PMID:12799088
- Mtmr7: (TS22, RNA in situ) PMID:14681479
- Gpt: (TS22, RNA in situ) PMID:14681479
- Fstl1: (TS27, RNA in situ) PMID:19595790; (TS28, knock-in reporter) PMID:24194600; 1 more
- Sik1: (TS22, RNA in situ) PMID:14681479
- Ferd3l: (TS28, RT-PCR) PMID:11472856
- Drp2: (TS28, RT-PCR)
- Prokr1: (TS23, RNA in situ) PMID:19030180
- Pgrmc1: (TS22, RNA in situ) PMID:14681479
- Nsun5: (TS28, knock-in reporter) PMID:24194600
- Gpr83: (TS28, RT-PCR)
- Tnmd: (TS28, RNA in situ) PMID:11357195
- Spint2: (TS28, RT-PCR) PMID:20152175
- Eci2: (TS28, knock-in reporter) PMID:24194600; (TS22, RNA in situ) PMID:14681479
- Btg3: (TS22, RNA in situ) PMID:14681479
- Rpn2: (TS22, RNA in situ) PMID:14681479
- Zfp395: (TS28, knock-in reporter) PMID:24194600
- Cry2: (TS22, RNA in situ) PMID:14681479
- Ttyh1: (TS22, RNA in situ) PMID:14681479; (TS22, RNA in situ) PMID:17953485
- Foxm1: (TS22, RNA in situ) PMID:14681479; (TS27, RNA in situ) PMID:15618518; 1 more
- Id3: (TS21, RNA in situ) PMID:15618518; (TS27, RNA in situ) PMID:15618518
- Enpp2: (TS22, RNA in situ) PMID:14681479
- Grik3: (TS23, RNA in situ) PMID:32561725
- Hsf1: (TS28, knock-in reporter) PMID:24194600
- Btf3l4: (TS22, RNA in situ) PMID:14681479
- Chga: (TS28, RT-PCR)
- Urod: (TS22, RNA in situ) PMID:14681479
- Chmp2b: (TS28, western) PMID:25698751
- Gemin2: (TS21, RNA in situ) PMID:16033648
- Parvb: (TS22, RNA in situ) PMID:14681479
- Sstr4 (somatostatin receptor 4): (TS28, RT-PCR)
- Impdh2: (TS22, RNA in situ) PMID:14681479
- Sod2: (TS22, RNA in situ) PMID:14681479
- Ccnd1: (TS27, immunohistochemistry) PMID:16627858; (TS26, immunohistochemistry) PMID:16627858; 2 more
- Cyp4f16: (TS28, knock-in reporter) PMID:24194600
- Jmjd7: (TS22, RNA in situ) PMID:14681479
- Evl (Ena-vasodilator stimulated phosphoprotein): (TS26, western) PMID:10069337; (TS27, western) PMID:10069337; 1 more
- Sncb: (TS28, knock-in reporter) PMID:24194600
- Setd1b: (TS21, RNA in situ) PMID:16033648
- Tor1aip1: (TS28, knock-in reporter) PMID:24194600
- Lypla1: (TS28, knock-in reporter) PMID:24194600
- Fbxo11: (TS28, knock-in reporter) PMID:24194600
- Cpa6: (TS28, RT-PCR) PMID:15950771
- Os9: (TS22, RNA in situ) PMID:14681479
- Otx2: (TS22, RNA in situ) PMID:14681479
- Zfand5: (TS22, RNA in situ) PMID:14681479
- Idh3b: (TS22, RNA in situ) PMID:14681479
- Memo1: (TS22, RNA in situ) PMID:14681479
- Lsm6: (TS21, RNA in situ) PMID:16033648
- Pvalb: (TS28, immunohistochemistry) PMID:14980377; (TS28, RT-PCR)
- Cpe: (TS22, RNA in situ) PMID:14681479
- Gpi1: (TS22, RNA in situ) PMID:14681479
- Six2: (TS27, RNA in situ) PMID:15618518
- Kif5b: (TS22, RNA in situ) PMID:14681479
- Gabra5: (TS23, RNA in situ) PMID:21862448; (TS28, RNA in situ) PMID:21862448
- Foxo6: (TS24, RNA in situ) PMID:16326148; (TS23, immunohistochemistry) PMID:28213137; 6 more
- Chrnb2 (cholinergic receptor nicotinic beta 2 subunit): (TS22, RNA in situ) PMID:14681479; (TS28, knock-in reporter) PMID:24194600
- Pcx: (TS22, RNA in situ) PMID:14681479
- Clmp: (TS26, RNA in situ) PMID:33408624; (TS28, RNA in situ) PMID:33408624; 1 more
- Amigo1: (TS28, knock-in reporter) PMID:24194600
- Pank3 (pantothenate kinase 3): (TS22, RNA in situ) PMID:14681479
- Septin7: (TS22, RNA in situ) PMID:14681479
- Irs1: (TS28, RT-PCR)
- Foxq1 (forkhead box Q1): (TS27, RNA in situ) PMID:15618518
- mt-Atp6: (TS22, RNA in situ) PMID:14681479
- Cript: (TS28, knock-in reporter) PMID:24194600
- Cdnf: (TS28, RT-PCR) PMID:17611540; (TS28, immunohistochemistry) PMID:17611540
- Map4k3: (TS22, RNA in situ) PMID:14681479
- Rest: (TS27, RNA in situ) PMID:15618518
- Suox: (TS22, RNA in situ) PMID:14681479
- Atp6v1g1: (TS22, RNA in situ) PMID:14681479
- Acadvl: (TS22, RNA in situ) PMID:14681479
- Cdh8: (TS28, RT-PCR) PMID:22860215; (TS23, RNA in situ) PMID:19030180; 3 more
- Hnrnpab: (TS21, RNA in situ) PMID:16033648; (TS28, knock-in reporter) PMID:24194600; 1 more
- Camk1: (TS27, RNA in situ) PMID:17056143; (TS26, RNA in situ) PMID:17056143; 2 more
- Slc35c1: (TS22, RNA in situ) PMID:14681479
- Snapc1: (TS28, knock-in reporter) PMID:24194600
- Cdk4: (TS22, RNA in situ) PMID:14681479; (TS23, RNA in situ) PMID:16919471
- Ndufab1 (NADH:ubiquinone oxidoreductase subunit AB1): (TS22, RNA in situ) PMID:14681479
- Crat: (TS22, RNA in situ) PMID:14681479
- Arhgap23: (TS28, knock-in reporter) PMID:24194600
- Map4k2: (TS28, RT-PCR)
- Fbl: (TS26, immunohistochemistry) PMID:38981622
- Trim13 (tripartite motif-containing 13): (TS27, RNA in situ) PMID:15618518
- Clca3a1: (TS28, RT-PCR) PMID:19210762
- Dnmt3b: (TS22, RNA in situ) PMID:14681479
- Rab36: (TS28, knock-in reporter) PMID:24194600
- Phc1: (TS21, RNA in situ) PMID:15618518; (TS22, RNA in situ) PMID:14681479
- Rgmb: (TS28, RNA in situ) PMID:14678836; (TS28, RNA in situ) PMID:23457482; 4 more
- Sf3a3: (TS21, RNA in situ) PMID:16033648; (TS27, RNA in situ) PMID:16033648
- Shc3: (TS28, RT-PCR); (TS28, western) PMID:15716419
- Rbfox3: (TS27, RNA in situ) PMID:16033648; (TS21, RNA in situ) PMID:16033648; 1 more
- Pard6a: (TS28, knock-in reporter) PMID:24194600
- Anp32a: (TS22, RNA in situ) PMID:14681479
- Csnk1e: (TS23, RNA in situ) PMID:21267068
- Gch1: (TS22, RNA in situ) PMID:14681479
- Ahcyl2: (TS22, RNA in situ) PMID:14681479
- En2: (TS28, RT-PCR)
- Fgd1: (TS28, RT-PCR)
- Rbp1: (TS23, RNA in situ) PMID:21267068; (TS27, RNA in situ) PMID:14651920; 2 more
- Pgam1: (TS22, RNA in situ) PMID:14681479
- Pcp4: (TS28, RNA in situ) PMID:15053978; (TS22, RNA in situ) PMID:14681479
- G3bp2: (TS27, RNA in situ) PMID:16033648; (TS21, RNA in situ) PMID:16033648
- Lix1: (TS23, RNA in situ) PMID:12638132; (TS22, RNA in situ) PMID:14681479
- Nmnat2: (TS22, RNA in situ) PMID:14681479
- Fbxl16: (TS28, knock-in reporter) PMID:24194600
- Cntf: (TS22, RNA in situ) PMID:17953485; (TS22, RNA in situ) PMID:14681479
- Atf4: (TS21, RNA in situ) PMID:15618518
- Foxo3: (TS26, immunohistochemistry) PMID:28213137; (TS28, knock-in reporter) PMID:24194600; 1 more
- Adam23 (a disintegrin and metallopeptidase domain 23): (TS28, knock-in reporter) PMID:24194600
- Gli3: (TS21, RNA in situ) PMID:1289066; (TS22, RNA in situ) PMID:14681479; 1 more
- Pole: (TS22, RNA in situ) PMID:14681479
- Spast: (TS22, RNA in situ) PMID:14681479
- Lrp6: (TS23, RNA in situ) PMID:21267068; (TS22, RNA in situ) PMID:14681479
- Coq2: (TS28, knock-in reporter) PMID:24194600
- Hoxa9: (TS27, RNA in situ) PMID:15618518
- Pcbp2: (TS27, RNA in situ) PMID:16033648; (TS21, RNA in situ) PMID:16033648
- Ndufb10: (TS22, RNA in situ) PMID:14681479
- Ugdh: (TS22, RNA in situ) PMID:14681479
- Phf21a: (TS21, RNA in situ) PMID:15618518
- Nr1d2 (nuclear receptor subfamily 1, group D, member 2): (TS22, RNA in situ) PMID:14681479; (TS20, RNA in situ) PMID:9620453
- Snd1: (TS27, RNA in situ) PMID:16033648; (TS21, RNA in situ) PMID:16033648
- Pmpcb: (TS28, knock-in reporter) PMID:24194600
- Hap1: (TS22, RNA in situ) PMID:14681479; (TS25, immunohistochemistry) PMID:11971876; 1 more
- Tbc1d1: (TS28, knock-in reporter) PMID:24194600
- Elmod1: (TS28, knock-in reporter) PMID:24194600
- Aph1c (aph1 homolog C, gamma secretase subunit): (TS28, knock-in reporter) PMID:24194600
- Pdx1: (TS28, RT-PCR)
- Polr2j: (TS22, RNA in situ) PMID:14681479
- Rarb: (TS22, immunohistochemistry) PMID:8174226; (TS24, immunohistochemistry) PMID:8174226; 10 more
- Chgb (chromogranin B): (TS28, RT-PCR)
- Srrm1: (TS27, RNA in situ) PMID:16033648; (TS21, RNA in situ) PMID:16033648
- Neurod1: (TS27, RNA in situ) PMID:15618518; (TS21, RNA in situ) PMID:15618518
- Pold1 (polymerase (DNA directed), delta 1, catalytic subunit): (TS22, RNA in situ) PMID:14681479
- Cdh13: (TS22, RNA in situ) PMID:17953485; (TS22, RNA in situ) PMID:14681479
- Hs6st2: (TS22, RNA in situ) PMID:14681479
- Impa2: (TS22, RNA in situ) PMID:14681479
- Med11: (TS28, knock-in reporter) PMID:24194600
- Pole3: (TS27, RNA in situ) PMID:15618518; (TS21, RNA in situ) PMID:15618518; 1 more
- Xbp1: (TS28, RNA in situ) PMID:17890727
- Ubxn7: (TS28, knock-in reporter) PMID:24194600
- Gldc: (TS22, RNA in situ) PMID:14681479
- Ncam1: (TS26, immunohistochemistry) PMID:29099309; (TS26, western) PMID:29099309
- Scaf4: (TS22, RNA in situ) PMID:14681479
- Srek1: (TS27, RNA in situ) PMID:16033648; (TS21, RNA in situ) PMID:16033648
- Igfbp7: (TS28, RT-PCR)
- Gsx1: (TS21, RNA in situ) PMID:15618518; (TS28, RT-PCR); 1 more
- Dtymk: (TS22, RNA in situ) PMID:14681479
- Bax: (TS28, RT-PCR)
- Notch4: (TS28, RT-PCR)
- Gpr155 (G protein-coupled receptor 155): (TS28, RNA in situ) PMID:20537985
- Abhd8: (TS28, knock-in reporter) PMID:24194600
- Mthfd1: (TS22, RNA in situ) PMID:14681479; (TS28, knock-in reporter) PMID:24194600
- Rbmx: (TS21, RNA in situ) PMID:16033648; (TS27, RNA in situ) PMID:16033648
- Plxnc1: (TS21, RNA in situ) PMID:15618518; (TS22, RNA in situ) PMID:17953485; 1 more
- Rnf149: (TS22, RNA in situ) PMID:14681479
- Cldn12: (TS28, knock-in reporter) PMID:24194600
- Snrpe: (TS21, RNA in situ) PMID:16033648
- Dbr1: (TS28, knock-in reporter) PMID:24194600
- Htr4: (TS21, immunohistochemistry) PMID:19998416; (TS23, immunohistochemistry) PMID:19998416; 1 more
- Syne2: (TS22, RNA in situ) PMID:14681479
- Zcchc7: (TS21, RNA in situ) PMID:16033648; (TS27, RNA in situ) PMID:16033648
- Pak1: (TS28, western) PMID:33482876; (TS22, RNA in situ) PMID:14681479
- Nme6: (TS22, RNA in situ) PMID:14681479; (TS28, knock-in reporter) PMID:24194600
- Stox2: (TS28, knock-in reporter) PMID:24194600
- Nsd2: (TS22, RNA in situ) PMID:14681479
- Tppp: (TS28, knock-in reporter) PMID:24194600
- Cmpk2: (TS28, knock-in reporter) PMID:24194600
- Dlk1: (TS22, RNA in situ) PMID:14681479; (TS22, RNA in situ) PMID:34321999
- Fzd7: (TS22, RNA in situ) PMID:14681479; (TS23, RNA in situ) PMID:21267068
- Nampt: (TS22, RNA in situ) PMID:14681479
- Stmn4 (stathmin-like 4): (TS22, RNA in situ) PMID:14681479
- Rexo5: (TS21, RNA in situ) PMID:16033648; (TS27, RNA in situ) PMID:16033648
- Pds5b: (TS22, RNA in situ) PMID:14681479
- Tnk2: (TS28, western) PMID:16750431; (TS22, RNA in situ) PMID:16052498
- Nkx2-1: (TS26, RNA in situ) PMID:12379852; (TS27, RNA in situ) PMID:15618518; 7 more
- Sirpa (signal-regulatory protein alpha): (TS28, knock-in reporter) PMID:24194600
- Kmt2d: (TS22, RNA in situ) PMID:14681479
- Fdft1: (TS22, RNA in situ) PMID:14681479
- Clptm1: (TS28, knock-in reporter) PMID:38942471
- Kitl: (TS25, RNA in situ) PMID:1811937; (TS28, RNA in situ) PMID:1811937; 2 more
- Plcb3: (TS22, RNA in situ) PMID:14681479
- Entpd4: (TS22, RNA in situ) PMID:14681479
- Pold3: (TS22, RNA in situ) PMID:14681479
- Odad1: (TS28, knock-in reporter) PMID:24194600
- Srgap3: (TS22, RNA in situ) PMID:14681479
- Hmgb1: (TS27, RNA in situ) PMID:15618518; (TS21, RNA in situ) PMID:15618518
- BC024139: (TS23, RNA in situ) PMID:21267068
- Birc5: (TS22, RNA in situ) PMID:14681479
- Dcc: (TS26, immunohistochemistry) PMID:29099309; (TS23, RNA in situ) PMID:32561725
- Chrd: (TS22, RNA in situ) PMID:14681479
- Prkag2: (TS22, RNA in situ) PMID:14681479
- Pms1: (TS21, RNA in situ) PMID:15618518
- Frmd4b: (TS28, knock-in reporter) PMID:24194600
- Sfxn5: (TS28, knock-in reporter) PMID:24194600
- Dnajc7: (TS28, knock-in reporter) PMID:24194600
- Cpt1a: (TS22, RNA in situ) PMID:14681479
- Acta1: (TS28, RT-PCR)
- Sdhd: (TS22, RNA in situ) PMID:14681479
- Tbc1d24: (TS28, knock-in reporter) PMID:24194600
- Bbx: (TS21, RNA in situ) PMID:15618518
- Atrip: (TS28, knock-in reporter) PMID:24194600
- Per1: (TS21, RNA in situ) PMID:15618518
- Hsd3b8: (TS22, RNA in situ) PMID:14681479
- Rbm28: (TS21, RNA in situ) PMID:16033648; (TS27, RNA in situ) PMID:16033648
- Mir3099: (TS21, RNA in situ) PMID:21466694
- Gclc: (TS22, RNA in situ) PMID:14681479; (TS22, RNA in situ) PMID:11933164
- Pcdh10: (TS23, RNA in situ) PMID:32561725
- Fzd2: (TS23, RNA in situ) PMID:21267068; (TS22, RNA in situ) PMID:14681479; 1 more
- Eaf1: (TS28, knock-in reporter) PMID:24194600
- Cd53: (TS28, RT-PCR)
- Celf1: (TS21, RNA in situ) PMID:16033648; (TS27, RNA in situ) PMID:16033648
- Erc1: (TS28, knock-in reporter) PMID:24194600
- Htr1b (5-hydroxytryptamine (serotonin) receptor 1B): (TS28, knock-in reporter) PMID:24194600; (TS28, RT-PCR)
- Azin2: (TS22, RNA in situ) PMID:14681479
- Tpcn2: (TS28, knock-in reporter) PMID:24194600
- Naxe: (TS28, knock-in reporter) PMID:24194600
- Fars2: (TS22, RNA in situ) PMID:14681479
- Sox6: (TS28, RT-PCR)
- Ednra: (TS28, knock-in reporter) PMID:24194600
- Rfx4: (TS21, RNA in situ) PMID:15618518
- Ptpn18: (TS28, RT-PCR)
- Pes1: (TS28, knock-in reporter) PMID:24194600
- Omp: (TS28, RT-PCR)
- Lamb3: (TS28, RT-PCR)
- Mtf1: (TS28, knock-in reporter) PMID:24194600
- Cdc45: (TS28, immunohistochemistry) PMID:14614146
- Negr1: (TS22, RNA in situ) PMID:14681479
- Fras1: (TS28, RNA in situ) PMID:32333816
- Thumpd3: (TS27, RNA in situ) PMID:16033648; (TS21, RNA in situ) PMID:16033648
- Sstr3: (TS28, RT-PCR)
- Ngfr: (TS28, knock-in reporter) PMID:24194600
- Hmgn2: (TS21, RNA in situ) PMID:15618518
- Ndufa7 (NADH:ubiquinone oxidoreductase subunit A7): (TS22, RNA in situ) PMID:14681479
- Edn1: (TS28, RT-PCR)
- Sf3b4: (TS21, RNA in situ) PMID:16033648; (TS27, RNA in situ) PMID:16033648
- Klf3: (TS28, RT-PCR)
- Yod1: (TS28, knock-in reporter) PMID:24194600
- Cbr1: (TS22, RNA in situ) PMID:14681479
- Adcy9: (TS22, RNA in situ) PMID:14681479; (TS28, RNA in situ) PMID:16615126
- Enc1: (TS22, RNA in situ) PMID:14681479
- Rtkn: (TS28, RT-PCR)
- Gsdme (gasdermin E): (TS28, RT-PCR)
- Acly: (TS22, RNA in situ) PMID:14681479
- Hmox2: (TS22, RNA in situ) PMID:14681479; (TS20, immunohistochemistry) PMID:37480265
- Kif3c (kinesin family member 3C): (TS28, knock-in reporter) PMID:24194600
- Fam3c: (TS28, western) PMID:27256505
- Phactr1: (TS28, western) PMID:28803787
- Wnt5b: (TS28, RT-PCR)
- Olig2: (TS21, RNA in situ) PMID:15618518; (TS27, RNA in situ) PMID:15618518; 4 more
- Helz2: (TS22, RNA in situ) PMID:14681479
- Ca8: (TS22, RNA in situ) PMID:14681479
- Sp3: (TS21, RNA in situ) PMID:15618518
- Glb1: (TS22, RNA in situ) PMID:14681479
- Foxp2 (forkhead box P2): (TS23, RT-PCR) PMID:28204507; (TS20, RNA in situ) PMID:12687690; 22 more
- Csrp2: (TS21, RNA in situ) PMID:15618518
- Homer3: (TS22, immunohistochemistry) PMID:32070057; (TS22, RNA in situ) PMID:32070057
- Csrp1: (TS22, RNA in situ) PMID:14681479
- Idi1 (isopentenyl-diphosphate delta isomerase): (TS22, RNA in situ) PMID:14681479
- Mxd1: (TS22, RNA in situ) PMID:14681479
- Xiap: (TS28, RT-PCR)
- Cd38: (TS28, RT-PCR) PMID:28340569; (TS28, RT-PCR); 1 more
- Snrpa1: (TS27, RNA in situ) PMID:16033648; (TS21, RNA in situ) PMID:16033648
- Mex3a: (TS21, RNA in situ) PMID:16033648; (TS27, RNA in situ) PMID:16033648
- Tmx2: (TS28, knock-in reporter) PMID:24194600
- Unc5d: (TS24, RNA in situ) PMID:23457482
- Ap2m1: (TS22, RNA in situ) PMID:14681479
- Tia1: (TS27, RNA in situ) PMID:16033648; (TS21, RNA in situ) PMID:16033648
- Zfp503: (TS20, RNA in situ) PMID:32561725; (TS26, knock-in reporter) PMID:32561725; 11 more
- Rbm18: (TS27, RNA in situ) PMID:16033648; (TS21, RNA in situ) PMID:16033648
- Tmpo: (TS22, RNA in situ) PMID:14681479; (TS28, RT-PCR)
- Pbx1: (TS27, RNA in situ) PMID:15618518; (TS21, RNA in situ) PMID:15618518
- Ndel1: (TS28, immunohistochemistry) PMID:11163260
